Organism: Danio rerio
Source: Gene Ontology annotations
Aspect: biological process
Evidence codes: IBA biological aspect of ancestor

Genes annotated directly (1):
- arhgap21b (Rho GTPase activating protein 21b): involved in, IBA

GO term: establishment of Golgi localization
The directed movement of the Golgi to a specific location.
Identifier: GO:0051683
Synonyms: establishment of Golgi apparatus localization; establishment of Golgi body localization; establishment of Golgi localisation
Parent terms: is a Golgi localization; is a establishment of localization in cell; is a establishment of organelle localization
